Organism: Caenorhabditis elegans
Source: WormEnrichr library GO Biological Process GeneRIF Predicted zscore
Set type: genes predicted for the term from their co-expression with genes already linked to it

Genes (200):
acly-2, adpr-1, ama-1, apc-17, arid-1, aspm-1, athp-1, atl-1, attf-3, B0511.12, bltp-2, btf-1, C06A1.4, C10G11.6, C14B1.7, C30G12.6, cand-1, cbd-1, cdc-48.2, ced-3, cept-2, chc-1, chs-1, cip-2A, clk-2,
cmtr-1, cogc-1, csr-1, cul-3, cye-1, D1044.6, dagl-2, dcaf-1, ddx-19, depd-5, dgk-4, dhc-1, dna-2, dock-11, duo-1, ecps-1, ect-2, eel-1, egl-45, elli-1, F25G6.9, F26F2.7, F31F6.1, F44E7.4, F45F2.10,
F54B3.1, F54E12.2, fln-1, gla-3, gld-1, gld-4, glp-1, gpa-16, gsox-1, gyf-1, H05L14.2, hcp-1, hecd-1, herd-1, him-1, him-6, hpo-27, hpo-40, hum-2, imb-3, imph-1, inpp-4B, ints-1, K05C4.4, K11H3.4,
K11H3.8, K12D12.5, klp-19, let-711, let-765, lex-1, lin-36, lin-41, lotr-1, luc-7L3, M03C11.3, M106.2, M116.5, marc-6, mask-1, mel-28, met-2, mip-2, morc-1, mre-11, mrp-4, mrp-7, msh-6, mut-7, nefr-1,
nmy-2, npp-10, npp-12, npp-14, npp-15, npp-21, npp-3, npp-6, npp-7, npp-9, nte-1, par-3, par-4, parp-1, pid-5, pipp-4P, plk-3, pod-1, pold-1, pole-1, ppm-1.D, ppw-1, prg-1, psme-4, ptc-1,
puf-8, R06F6.8, R07B7.2, R10H10.7, R119.1, rbc-2, rev-3, rga-3, rict-1, rike-1, rme-2, rme-8, rmh-1, rod-1, rpn-1, rpn-2, rrf-3, rskn-1, rtel-1, sart-3, scc-2, scpr-1, sep-1, set-9, sinh-1,
slmp-1, smc-4, smc-6, smgl-1, snf-6, spd-5, sqv-5, sqv-6, T05H10.1, T07C4.3, T19B4.5, T23H2.3, T24B8.7, taf-6.2, tat-3, tbcd-1, tim-1, top-3B, tpp-2, uba-1, uba-2, ubr-1, ubr-5, ubxn-3, usp-4,
vps-11, vps-13A, vps-54, W06E11.1, wago-1, wago-4, wrn-1, xpd-1, Y35H6.3, Y39A1A.22, Y41D4B.4, Y48G1C.8, Y53F4B.9, Y54G11A.1, Y56A3A.16, Y57A10A.31, Y59A8B.21, Y65A5A.2, ythc-2, zfr-1, zim-3, ZK688.5, znfx-1, ztf-20, zyg-9

Gene set: RNA-dependent DNA biosynthetic process (GO:0006278)
